Organism: Homo sapiens
Source: Harmonizome dataset HMDB Metabolites of Enzymes
Set type: metabolite
Association: protein-metabolite associations by manual literature curation
Measurement: association by literature curation

Genes (34):
DGAT1, MTTP, P4HB, APOC3, APOA4, CEL, CPT2, MOGAT2, PNPLA3, LIPE, MOGAT3, PNPLA4, LIPG, LIPC, CES1, PNLIPRP1, CPT1B, APOA1, PNLIP, MGLL, LIPF, PLB1, SLC27A1, LIPA, CPT1A,
APOE, LPL, DGAT2, CD36, APOB, MOGAT1, APOA5, CETP, PNLIPRP2

Gene list: TG(14:0/22:5(7Z,10Z,13Z,16Z,19Z)/20:4(8Z,11Z,14Z,17Z))
Link: http://www.hmdb.ca/metabolites/HMDB42896
